GO term: N2-acetyl-L-ornithine:2-oxoglutarate 5-transaminase activity
Species: Dictyostelium discoideum
Database: Gene Ontology annotations
Description: Catalysis of the reaction: N(2)-acetyl-L-ornithine + 2-oxoglutarate = N-acetyl-L-glutamate 5-semialdehyde + L-glutamate.
Identifier: GO:0003992
Synonyms: N2-acetyl-L-ornithine:2-oxoglutarate 5-aminotransferase activity; N2-acetylornithine 5-aminotransferase activity
Parent terms: is a transaminase activity
Aspect: molecular function
Evidence codes: IBA biological aspect of ancestor; IEA electronic annotation; ISS sequence or structural similarity

Genes annotated directly (1):
- argD (acetylornithine 5-aminotransferase): enables, IEA; ISS; IBA
